microRNA set: negative regulation of glucose transmembrane transport (GO:0010829)
Species: Homo sapiens
Database: miEAA, GO Annotations indirect mature

microRNAs (54):
hsa-miR-106a-5p, hsa-miR-106b-5p, hsa-miR-124-3p, hsa-miR-1248, hsa-miR-1261, hsa-miR-130b-5p, hsa-miR-142-5p, hsa-miR-1537-5p, hsa-miR-17-5p, hsa-miR-184, hsa-miR-204-5p, hsa-miR-20a-5p, hsa-miR-20b-5p, hsa-miR-21-5p, hsa-miR-24-3p, hsa-miR-26b-5p, hsa-miR-300, hsa-miR-3180-5p, hsa-miR-33a-5p, hsa-miR-3609, hsa-miR-3614-5p, hsa-miR-3650, hsa-miR-3667-3p, hsa-miR-381-3p, hsa-miR-4455,
hsa-miR-4659a-3p, hsa-miR-4659b-3p, hsa-miR-4718, hsa-miR-4742-3p, hsa-miR-4753-3p, hsa-miR-4778-3p, hsa-miR-4796-3p, hsa-miR-488-5p, hsa-miR-4999-5p, hsa-miR-519d-3p, hsa-miR-520a-5p, hsa-miR-525-5p, hsa-miR-526b-3p, hsa-miR-548ah-5p, hsa-miR-5590-3p, hsa-miR-574-5p, hsa-miR-6074, hsa-miR-627-3p, hsa-miR-6734-3p, hsa-miR-6780a-3p, hsa-miR-6809-3p, hsa-miR-6867-5p, hsa-miR-6868-3p, hsa-miR-6875-3p, hsa-miR-6881-3p,
hsa-miR-877-3p, hsa-miR-887-3p, hsa-miR-890, hsa-miR-93-5p
